GO term: peptidyl-lysine 4-dioxygenase activity
Species: Mus musculus
Database: Gene Ontology annotations
Description: Catalysis of the reaction: protein L-lysine + 2-oxoglutarate + O2 = protein 4-hydroxy-L-lysine + succinate + CO2.
Identifier: GO:0106156
Parent terms: is a 2-oxoglutarate-dependent dioxygenase activity; is a catalytic activity, acting on a protein
Aspect: molecular function
Evidence codes: IEA electronic annotation; ISO sequence orthology; ISS sequence or structural similarity

Genes annotated directly (1):
- Jmjd4 (jumonji domain containing 4): enables, ISS; IEA; ISO
